Organism: Danio rerio
Source: Gene Ontology annotations
Aspect: biological process
Evidence codes: IBA biological aspect of ancestor; IEA electronic annotation

Genes annotated directly (3):
- aktip (akt interacting protein): involved in, IBA
- polh (polymerase (DNA directed), eta): involved in, IEA
- ube2v2 (ubiquitin-conjugating enzyme E2 variant 2): involved in, IBA

Further genes annotated to more specific terms (7):
vcp, dtl, rev3l, sprtn, primpol, rev1, pcna

GO term: DNA damage tolerance
A process that promotes the bypass of single-stranded DNA lesions encountered by DNA polymerases during DNA replication, thereby preventing replication fork stalling and allowing completion of DNA replication without removing the damage.
Identifier: GO:0006301
Synonyms: postreplication DNA repair; postreplication repair
Parent terms: is a DNA metabolic process; is a DNA damage response; part of DNA replication
Child terms with annotated genes: translesion synthesis (8)
